Organism: Homo sapiens
Source: Enrichr library Virus-Host PPI P-HIPSTer 2020
Set type: human proteins that interact, or are predicted to interact, with a virus or viral protein
Resource: http://phipster.org/

Genes (37):
PSMC1 GRB2 TAP2 FN1 ATP5F1B YME1L1 MSN TK1 PAICS YWHAZ TERF2 TERF1 EP300 AFG2B SFN YWHAQ YWHAB AHCY PSMC2 NFKBIA RAD23B STAT1 SRC KATNAL2 BCS1L
VCP UBC YWHAG PSMC6 PVR BRCA1 YWHAH ATM STAT3 ARHGEF4 PSMC4 YWHAE

Gene set: Human enterovirus C102 2c
